# maternal placenta development

Organism: Homo sapiens
Source: Gene Ontology annotations
Aspect: biological process
Evidence codes: IEA electronic annotation; IEP expression pattern

Maternally driven process whose specific outcome is the progression of the placenta over time, from its formation to the mature structure. The placenta is an organ of metabolic interchange between fetus and mother, partly of embryonic origin and partly of maternal origin.

Genes annotated directly (3):
- PRNP (prion protein (Kanno blood group)): involved in, IEA
- STOX2 (storkhead box 2): involved in, IEP PMID:20643876
- TMED2 (transmembrane p24 trafficking protein 2): involved in, IEA

Further genes annotated to more specific terms (16):
STC1 PARP1 NDP VDR TPPP3 BSG PPARD GHSR TCF23 SPP1 NDRG3 STC2 DCAF13 PARP2 GHRL PTN

Identifier: GO:0001893
Parent terms: is a developmental process involved in reproduction; is a maternal process involved in female pregnancy; is a animal gross anatomical part developmental process; part of placenta development
Child terms with annotated genes: decidualization (16)
